# meningeal melanocytoma

Organism: Homo sapiens
Source: Rat Genome Database disease ontology annotations
Evidence codes: IAGP association of genotype and phenotype

A central nervous system benign neoplasm that is characterized as diffuse or multifocal proliferation of uniform nevoid polygonal cells in the leptomeninges.

Genes annotated directly (1):
- GNAQ (G protein subunit alpha q): IAGP from ClinVar PMID:19936769

Identifier: DOID:5900
Synonyms: leptomeningeal melanocytoma; melanocytoma of meninges
Parent terms: is a central nervous system benign neoplasm; is a central nervous system melanocytic neoplasm
